# nuclear type mitochondrial complex I deficiency 33

Organism: Drosophila melanogaster
Source: Alliance of Genome Resources disease annotations
Evidence codes: IEA electronic annotation

A nuclear type mitochondrial complex I deficiency that has material basis in homozygous or compound heterozygous mutation in the NDUFA6 gene on chromosome 22q13.2.

Associated genes (1):
- ND-B14 (NADH dehydrogenase (ubiquinone) B14 subunit): implicated via orthology, IEA based on NDUFA6 (Hsa)

Identifier: DOID:0112097
Synonyms: MC1DN33
Parent terms: is a autosomal recessive disease; is a nuclear type mitochondrial complex I deficiency
